Relations of Homo sapiens IL1RL1 in MSigDB transcription factor motif sets, through Pathway Commons

IL1RL1 has its expression controlled by FOXJ1; GATA1; GATA3; LEF1.